Organism: Homo sapiens
Source: Enrichr library Rare Diseases GeneRIF ARCHS4 Predictions
Set type: genes associated with a disease
Resource: https://www.ncbi.nlm.nih.gov/gene/about-generif

Genes (200):
CCR5, HLA-E, LILRA6, MOB3C, DTX3L, CTSZ, ACSL1, SAMSN1, FCER1G, PSD4, CD4, GBP1, CD40, BCL3, PTPN6, RNF19B, HLA-DRB1, ELF4, IRF1, TICAM1, MYO1F, STX11, CLEC4E, MYO1G, TFEB,
PML, APOL3, EHD1, TNFRSF14, TNFRSF1B, IL17RA, SOCS1, CTSS, AMPD3, STAT6, CASP4, SPI1, RPS6KA1, IRF5, LILRB2, ISG20, PTAFR, PIK3AP1, MOB3A, STXBP2, SLAMF7, SOCS3, GPR84, HLA-B, WIPF1,
UNC93B1, TCIRG1, TNIP1, RAPGEF1, MGAT1, MYO9B, ZC3H12A, LCP2, HCK, SIGLEC1, SLC15A3, RELB, LILRB1, OAS1, PLAUR, PARP10, PILRA, CMPK2, RUNX3, GMIP, TAP1, DOCK2, NCF2, IRF7, MX2,
PARP12, IFIT3, SIGLEC9, ARHGAP45, AP5B1, OAS2, HLA-A, IL6R, MYD88, CSF2RB, OSCAR, MSC, TMEM127, CCRL2, ICAM1, NCF1C, RIN3, SQOR, ADGRE2, SLC43A2, IL1RN, CYTH4, LSP1, DOCK8, PLEKHO1,
MAN2B1, RHOG, SLAMF1, IL10RA, ITGAX, NFKBIE, TYMP, NINJ1, WAS, EMILIN2, CCR1, LAPTM5, NOD2, TNF, TRAF1, NFKB1, ELL, EPSTI1, GBP2, FMNL1, CASP5, IFIH1, ARHGAP30, SOD2, NCF1B,
AOAH, PIK3R5, RASSF5, STAT5A, TNFAIP2, ARAP1, APOBR, TRIM25, LILRB4, SP110, NCF1, SBNO2, ADGRE5, AKNA, PRKCD, CYTH1, LCP1, APOL6, PIM3, PLEK, ARRB2, GPR132, ARHGAP27, PARP14, THEMIS2,
RAC2, CD274, ZNFX1, FGR, SLC2A6, IRF9, CSK, CD68, HCLS1, LYN, ADAM8, TRIM22, CORO1A, VAV1, LILRB3, TLR8, NFKB2, PFKFB3, GPSM3, ARHGAP25, PPP1R18, APBB1IP, PIK3CD, OGFR, SUSD6,
SECTM1, NLRC5, SMAP2, CD48, TNFAIP8, DHX58, IL4R, NCKAP1L, CD53, TLR2, EFHD2, C5AR1, PLEKHO2, GRAMD1A, LITAF, ADA2, IFI35, ADORA2A, AQP9, DDX60L, LGALS9, CDC42SE1, VASP, OASL, HELZ2

Gene list: Graves' disease
